PMC6764206 F4
Homo sapiens, Enrichr library PFOCR Pathways 2023

Study: PMC6764206
Set type: genes read from a pathway figure of a published paper
Resource: https://pfocr.wikipathways.org/

Genes (12):
- PEMT (phosphatidylethanolamine N-methyltransferase)
- PCX
- CDS2 (CDP-diacylglycerol synthase 2)
- PIGQ (phosphatidylinositol glycan anchor biosynthesis class Q)
- HK1 (hexokinase 1)
- CEPT1 (choline/ethanolamine phosphotransferase 1)
- SMPD3 (sphingomyelin phosphodiesterase 3)
- GPI (glucose-6-phosphate isomerase)
- PISD (phosphatidylserine decarboxylase)
- PC (pyruvate carboxylase)
- PGP (phosphoglycolate phosphatase)
- PCYT2 (phosphate cytidylyltransferase 2, ethanolamine)
